Organism: Escherichia coli K-12
Source: Gene Ontology annotations
Aspect: molecular function
Evidence codes: IDA direct assay; IEA electronic annotation

Genes annotated directly (1):
- modA (molybdate ABC transporter periplasmic binding protein): enables, IDA PMID:28150901; IDA PMID:8576221; IEA

GO term: tungstate binding
Binding to tungstate.
Identifier: GO:1901359
Parent terms: is a anion binding
